Phenotype: resistance to chemicals: decreased (potassium chloride)
Species: Candida albicans SC5314
Database: Candida Genome Database phenotype annotations
Parent terms: is a resistance to chemicals: decreased

Genes whose perturbation gives this phenotype (5):
- NUO2 (Nuo2p): null, homozygous diploid, classical genetics PMID:26087349
- MCI4 (Mci4p): null, homozygous diploid, classical genetics PMID:26087349
- NUM11: null, homozygous diploid, classical genetics PMID:40531863
- ALI1 (Ali1p): null, homozygous diploid, classical genetics PMID:26087349
- CAALFM_C101010WA (uncharacterized protein): null, homozygous diploid, classical genetics PMID:26087349
